Organism: Caenorhabditis elegans
Source: Gene Ontology annotations
Aspect: molecular function
Evidence codes: IBA biological aspect of ancestor

Genes annotated directly (2):
- CC8.2 (Protein phosphatase 1 regulatory subunit): enables, IBA
- H18N23.2 (Protein phosphatase 1 regulatory subunit): enables, IBA

GO term: glycogen binding
Binding to glycogen.
Identifier: GO:2001069
Parent terms: is a polysaccharide binding
